Ski complex
Caenorhabditis elegans, Gene Ontology annotations

A protein complex that regulates RNA degradation by the exosome complex. In Saccharomyces the complex has a heterotetrameric stoichiometry consisting of one copy each of Ski2p and Ski3 and two copies of Ski8p.

Identifier: GO:0055087
Parent terms: is a protein-containing complex; part of cytoplasm
Aspect: cellular component
Evidence codes: IBA biological aspect of ancestor; IEA electronic annotation

Genes annotated directly (2):
- skih-2 (Helicase SKI2W): part of, IBA
- ttc-37 (TPR_REGION domain-containing protein): part of, IEA; IBA
